# positive regulation of transcription by glucose

Organism: Homo sapiens
Source: Gene Ontology annotations
Aspect: biological process
Evidence codes: IEA electronic annotation

Any process involving glucose that activates or increases the rate of transcription.

Genes annotated directly (1):
- SRF (serum response factor): involved in, IEA

Identifier: GO:0046016
Synonyms: up regulation of transcription by glucose; up-regulation of transcription by glucose; upregulation of transcription by glucose
Parent terms: is a carbon catabolite activation of transcription; is a regulation of transcription by glucose
